Organism: Arabidopsis thaliana
Source: Plant Cistrome DAP-seq (O'Malley et al. 2016)
Assay: DAP-seq on native, methylated leaf genomic DNA
Peaks: 7200
Target rule: peak summit from 1,000 bp upstream to 200 bp downstream of the gene start

Genes with a peak near their start (2857):
RALFL24, MYB27, AT2G38780, AT1G59800, AT3G50040, AT3G61770, AT5G13350, WRKY61, AT1G78150, PSKR1, AT2G20870, AT3G55170, AT1G65870, AT5G02025, AT1G58265, AT1G79910, OASA1, AT1G02074, AT2G28540, AT5G49600, PIP1B, AT2G40004, TLP18.3, AT1G21920, AT2G22880,
SSL1, PPDK, AT3G26050, AT3G02125, AT5G13830, PUM6, AT2G46420, AT4G28410, AT1G12100, MAP70-1, AT5G25100, AT3G17800, XYP2, TDP1, AT5G57035, AT1G30820, AT3G27110, AT4G03811, AT2G36090, AT2G43140, AT4G08868, DHAR2, AT5G18550, AT5G25960, IAA30,
CYCD3;2, GDU3, FAR1, AT4G01671, AT5G59790, TPR7, AT3G28640, AT5G61997, AT1G08210, PIP3, PKT4, AT4G04745, AT2G18980, SRF7, RGF7, AT2G01460, SCPL32, AT5G40150, MYB30, AT3G06868, AT2G28570, XTH18, AT5G37150, ERF71, SGF29a,
IPP1, HA2, AT1G57780, CTR1, AT3G25970, AT2G19290, AT3G09950, AT1G63850, BRL3, AT2G33850, AT1G02290, AT3G23450, AT1G10770, AT5G19485, AT1G78476, AT2G30090, AT3G18952, UVR3, AT2G25690, bHLH093, AT5G67540, CPK15, AT4G04730, AT5G55040, AT5G47160,
STY8, AT5G10770, CYP86C1, AFB4, AT1G07920, AT3G62499, GSR 1, UGT75B2, AT2G46140, AT3G49130, FMO GS-OX1, AT2G32275, SQN, AT3G30345, AT4G16444, PLDEPSILON, AT1G12340, AT1G57540, NF-YA8, YSL5, AT2G19160, CCB3, EDR2, CRK13, EMB1030,
TOPP9, AT3G26860, AT4G05630, AT1G02305, AT2G17760, AT5G24210, ZFN2, BG3, WAK1, LCR28, AT2G30120, AT2G25370, AT2G44410, MAKR1, RPP27, AT4G16550, AT4G16070, TTL4, ACI1, AT3G23310, AT5G63990, AT5G13660, PME1, AT3G10820, AT1G69550,
AT1G56610, MBD7, AT4G23895, AT5G47020, HSFC1, NF-YB5, AT1G09060, AT5G01712, AT2G17830, AT2G28330, AT5G05820, RPA, AT1G21730, DEL2, AT3G13335, AT1G64142, AT2G40260, AT1G23149, OTP51, LINC1, AT5G23460, DCP5-L, AT5G46220, AT1G06760, LPP2,
PIMT2, TBL12, AT1G57777, AT3G46810, AT2G19582, AT1G61667, SCRL6, AT4G05018, NAC041, APRR2, AT5G28491, AT1G33070, SKS6, AT5G40155, AT1G44960, AT3G29630, AT1G77940, AT1G75360, AT1G30860, AT5G02890, GATL3, AT5G66650, AT5G35510, AT5G28660, MYB85,
AT4G12140, SDP6, AT1G04490, MIR834, AT4G19925, AT2G17600, GDH1, AGO1, AT5G26110, AT2G19320, AT1G23037, AT4G33170, FLA13, DRM2, sks7, SK1, URO, DNF, AT1G71070, AT2G15560, LHT1, ABC4, AT1G05290, AT5G22560, CYCD3;3,
SEN2, AT3G11300, AT1G80510, AT5G14480, SHM4, Fh5, AT5G43830, NAC083, AT3G61300, AT3G04750, AT1G11120, AT2G30115, AT3G45638, MYB113, AT3G10760, AT4G11770, AT1G02965, ABCB1, AT1G27008, AT3G06130, AT5G52770, UGT73B5, AT4G17140, AT3G30370, AT4G00610,
MTPB1, AST91, AT1G79390, FER4, UMAMIT43-psi, AT3G45935, AT2G31100, AT2G33280, AT5G48270, MSL6, AT1G07170, AT2G01820, TRFL1, MIR829, AT1G23450, AT1G02070, AT4G05250, AT5G40270, AT4G25433, MS1, SUVH2, AT2G34820, AT4G11910, AT2G46493, AT3G09990,
PERK8, XPB2, SDG35, AT1G19394, AT1G78140, AT3G12510, IAA20, AT4G25320, RHA2B, AT2G25640, ATS2, AT1G56030, AT3G06990, PAPS3, AT1G54650, AT1G35461, ZCF37, PLDGAMMA1, CM3, AT1G26761, AT3G58250, AT1G48490, TBL10, AT1G54575, AT2G03310,
AT1G67238, AT2G42100, STP4, AGL33, AT3G03550, AT2G04300, AT3G13900, AT1G11920, Cand7, AT1G30755, AT3G24670, SRO5, AT1G29100, EMS1, RGE1, AT1G61688, ATBETAFRUCT4, AT5G10340, TRZ4, AT1G64800, LysoPL2, AT1G29790, AT5G36240, AT2G04860, AT2G33710,
AT1G73430, AT3G45245, MUR4, AT2G39130, AT5G19210, AT2G47280, RLK4, AT3G15250, RBOH F, RHS13, AT5G65240, SUR1, ABCI18, AT3G28780, AT2G04280, WOX7, AT1G78520, CAM4, AT3G60670, AT1G67280, RER1B, CXE18, AT3G49744, AT3G32904, AT1G09812,
AT3G20900, ML4, AT3G29340, AT3G27390, PUB45, AT3G51440, AT4G02715, ESK1, AT4G13360, SK2, TPS10, AT2G42390, AT1G33950, DEL3, RMA1, NTT, AT5G38350, FQR1, tny, FSD2, AT3G24420, AT5G65470, AT1G59550, DFC, BLH2,
FPA, KLCR2, SK14, ILR1, AT2G24617, AT3G24250, GRL, AT4G02540, STY1, ICK3, AT4G00755, MSR2, AT1G09510, LSM3A, HOL2, PIF3, AT5G52070, MIS12, XTH16, AT1G32730, SCL13, STI, AT1G15060, AT3G44150, AT3G31430,
AT2G13150, LSMT-L, LBD25, FUT10, AT5G40460, NdhS, AT1G06090, QWRF2, GRP5, AT3G53400, UMAMIT30, AT3G29140, AT1G19230, AT5G62360, ROPGEF1, AT4G02100, AT5G13720, AT3G09960, AT4G23840, CDKB1;2, AT5G38760, AT1G80450, AT2G27710, AT5G50370, EMB2763,
UMAMIT4, UMAMIT6, CMT2, AT5G26150, ROT3, AT4G34800, CHX2, BGAL8, UGT84A4, RGXT1, HK5, CEV1, BTS, DAW1, LEA3, AT5G37650, AT2G17000, AT5G66910, AT3G15115, AT1G52325, AT3G24180, AT3G59680, AT5G01881, CYP79A2, AT3G61170,
AT2G18010, PMSR3, ABCB7, AT1G63740, AT3G22700, AT3G01930, MIR417, AT2G27229, LEA18, AT1G11765, GLP5, IQD19, SCRL8, AT5G62260, AT5G42720, MLO7, AT3G28900, PGL4, AT5G49200, AT1G80470, AT5G15120, AT1G28020, CYCD7;1, AT2G42080, DGK5,
AT3G46570, MIR824, MEE23, AT1G58230, AGP7, CNBT1, AT5G49210, ACR3, AT4G14020, AT2G04115, HA1, APS4, AT5G15910, MS2, HMG1, AT3G10320, AT5G49870, AT5G44250, RBP47C, AT1G42525, AT2G03200, TSC10B, AT5G45430, PKS1, AT5G63940,
RAPTOR1, AT2G42910, AT3G04050, STP11, ACA11, EXO70E2, AT5G05113, LIG6, AT3G27800, AT5G18610, VAB3, SDE3, AT2G46170, MAPKKK7, ZIF1, AT5G02830, NAPRT1, AT2G30985, SRO1, RBOHB, PSK6, GPAT4, AT1G71320, AT1G08580, AT2G18630,
EMB2745, AT2G26110, AT3G42180, AT3G22730, AT4G26180, AT4G24340, AT2G35850, AT1G76110, AT4G05160, AT4G14000, AT1G30090, NGA3, AT5G63710, SAP, AT1G76660, AT5G59055, AT5G42146, AT5G41350, AT1G32710, AT3G01324, ATGA2OX3, AT1G09550, ICDH, ARFD1A, AT2G15025,
AT2G21760, LAS, BON3, AT3G06600, AT4G29600, AT1G50050, AT5G43870, AT1G72410, CERK1, RPA70C, NAC073, AT5G06480, AT3G27470, AT4G10030, BXL2, AT4G23780, AT4G08867, AGP24, AT1G77580, AT3G52920, MUB5, AT2G25800, AT3G45555, AT1G53420, CIPK4,
KUP10, AT1G06250, mtLPD2, AT1G65920, EMB1025, AT1G65720, CYP724A1, AT4G17483, AT5G04730, AT5G48740, RABG3E, AT1G48280, AT2G28680, NAC064, WIN2, CIP4.1, AT4G35410, SRF3, AT2G19240, WSD1, RXF12, AT5G07230, WRKY49, AT1G23050, AT4G17080,
AT5G14980, AT3G55420, SHB, BAM7, AT1G70581, AT1G77770, CYP71B2, AT1G45207, AGL48, WRKY15, ORP1B, AT5G24500, SEC, CHX27, AT2G46930, AT5G48515, AT4G28670, RPT6A, EDA40, AT3G05170, BOP2, AT1G14460, TBL19, AT5G22400, GAUT14,
XTH1, AT3G08943, AT5G19240, AT2G14846, AT5G24000, AT4G39720, AT5G38490, AT4G21630, INVH, SWEET7, AT1G74350, AT1G22700, AT3G03700, AT5G23920, AT5G45120, AT1G71970, AT4G24290, AT1G20430, GIF2, AT3G27250, AT5G67340, AT3G54780, AT2G25790, AT5G37470, AT2G37520,
AT4G21910, AT2G04740, RTFL14, AT1G30130, XTH20, AT2G26730, AT3G22970, AT3G29180, AT3G26130, LCR38, AT4G10620, APS1, AT2G46040, AT5G12050, AT5G41140, DOG1, VPS60.2, AT5G25040, NET1C, AT3G26720, MAP2A, AT1G54070, CNX1, AT1G11700, MAC3B,
AT4G24200, AT2G40070, ZF14, AT4G31480, AT4G21895, A/N-InvB, GH9B13, AT4G13990, SIR, AT1G45545, HB-12, GDU2, NLP7, FLC, SWEET11, AT3G21770, CXE16, ABCB19, CBL8, RTFL3, UGT85A1, KT1, AT5G05180, HYD1, AT5G59000,
NRT1.8, AT2G24755, AT2G26690, ASP4, BON2, AT5G46900, AT1G36050, AT3G12830, AT3G23930, AT1G34050, ARA-2, AT5G53090, AT5G09890, CESA9, CYP710A3, SIP2;1, AT2G29360, AT4G17585, AT5G42690, AT1G14040, AT3G46850, GATL10, DAF1, AT5G53230, AT2G46250,
AT2G28460, AIR1, DUF6, AT3G01322, XIG, AT1G64910, GLE1, AT1G66690, VAMP725, UBA1, AT3G27590, AT5G63350, AT4G00880, AT1G79060, SSI2, AT1G51130, IRX14-L, emb1211, AT4G35850, AT5G54200, AT4G16560, AT1G20310, GA3OX2, LBD14, AT5G01365,
CYP71B14, AT5G10946, PPR596, LCR41, AT1G20880, MPK20, AT5G06970, CAT3, AT2G30430, FaTA, LCR72, PPI2, AT1G08910, AT5G62510, PHOS34, AT5G42330, NOI, TIM9, AT4G10510, FBS1, LCR12, RLK, AT4G26370, AT3G24120, PLE,
IQD1, AT5G42320, AT2G03010, AT2G05220, AT1G47278, AT5G44360, ECT9, AT4G28290, AT1G20970, AT2G17880, AT1G63640, SUC5, IPT5, ATCSA-1, AT3G17560, AT2G45460, AT3G11350, AT3G01950, MPK2, PRAF1, AT3G22410, AT1G06450, AT1G30080, AT1G49360, AFP2,
AT5G42640, emb2739, RHS18, XTH28, AT2G30615, AT1G14590, CYP79B3, MAP18, AT5G02230, AT5G40590, AT5G53205, AT3G59765, BIO1, AT4G11030, CPI1, OZF2, AT5G06700, AT1G63480, AT1G42430, AT2G18600, AT1G17345, AT5G67455, AT3G13226, AT3G24640, CHX26,
EDA18, AT1G04171, FBH1, AT1G34570, AT1G69818, AT5G17720, AT2G20463, AT5G64460, AT4G17453, AT1G02030, TTL1, MTN1, AT5G38010, ABCG20, AT4G00350, AT2G33550, LPPepsilon2, MES5, AT2G19572, MAP70-2, AT1G64140, AT3G55180, AT1G53025, HPT1, AT2G39640,
AT5G59350, AT1G73320, PAH2, MDP40, AT4G26060, AT5G02550, AT4G37225, EXO70G1, GSTF10, BGLU43, AT1G35420, AT1G31240, AT4G00124, CYP97A3, CYP702A1, J11, EDA5, TBL18, AT3G22104, AT5G10190, AT1G69420, RNS1, AT1G01170, AT1G72510, AT2G44140,
AT1G61353, SIGF, HDK, TPS02, DTA2, AT3G27510, CVL1, AT1G76830, MYB112, AT3G23633, GAE6, AT5G25360, PUM15, Cand3, AT1G61320, AT3G06200, SS3, AT2G23230, AT5G54540, EXO70A1, AT5G49610, AT1G06860, AT1G48190, AT1G74460, GUS2,
AT2G03780, TBL42, BNQ3, IQD16, RWA4, KING1, AT3G18362, AT5G06670, AKR4C11, AT4G16650, AT5G41870, AT3G45243, SEH, AT5G17010, AT3G16940, MYB98, AT5G19050, AT5G52840, AT1G55830, AT4G19220, AT3G11385, AT2G40995, BRCC36A, MUM4, AT2G05310,
NET4A, AT5G10020, SBT4.13, DCP1, AGL86, AT2G47550, AT1G07750, AT1G03890, AT4G19750, AT2G27180, AT2G04230, AT2G41670, UTR6, MYB76, AT5G48655, AT1G47389, AT3G21360, AT2G17845, GLR2.9, AT4G01130, AT5G60390, AT3G44020, AT5G42420, AT4G16146, AT1G28260,
NG1, SAMTL, ATPK7, AT4G17260, AT1G30660, AT1G70030, AT1G28240, AT1G68070, AT5G09490, NAC044, AT3G59830, AT2G35310, AT2G43860, AT4G37235, GLL22, EXO70H1, CAM3, AT2G36780, MC3, AT1G59710, AT1G24620, AT5G42765, PP2A-1, RSL2, TK1a,
BBX28, PSB28, AT4G30910, AT4G34600, AT5G03580, AT5G24320, SAP130b, AT1G72580, AT3G01250, AT5G07225, AGP1, AT1G19110, AT5G58520, NAC074, PIRL4, AT1G05270, AT3G27180, AT4G31410, LpxD1, AT3G17430, AT2G19980, AT3G51057, APX5, ATN1, NAC042,
AT4G01670, AT5G26360, EMB1467, AT3G42780, ROC7, AT5G44680, AT2G40520, AT2G12400, AT4G23730, AT1G67210, AT1G64583, MAD2, MLO14, AT4G18060, BETA-TIP, AT3G10185, AT-HSFA5, PP2CG1, ORP2A, RPL12-A, PSD, CPUORF47, AT2G04480, YUC4, AT5G42930,
AT5G46100, AT2G23360, AT5G25990, AT5G35960, PEP7, AT5G35698, AT2G31420, GRXS17, AT4G37409, QWRF8, AT5G53500, TBL23, JAZ3, AT2G43470, AT5G12950, AT4G23590, AT1G26680, AT5G39000, AT3G61763, HGL1, AT5G08440, AT3G27416, AT2G40310, MAN1, AT3G10040,
SVL1, AT2G01240, AT2G31425, AT4G10800, AT5G57070, TOPP1, CYP82C3, AT4G17690, AT1G76810, AT1G05540, AT1G27850, AT4G14300, AT5G03930, AT5G63280, AT4G33120, AT5G42325, BLH6, AT3G22230, AT4G18300, AT1G76070, TBL38, AT5G62620, AT3G28321, RTFL15, UCH3,
AT5G05840, AT2G35208, MPK3, AT1G60200, GPAT3, AT3G51130, AT1G59570, DRNL, AT3G17140, AT1G03020, AT2G05970, NTMC2T4, AT2G04100, BEN1, BGLU18, AT1G07705, AT2G27520, AT1G28400, MYB5, BST1, AT5G61400, AT5G44380, AT3G20180, AT2G35637, FKBP12,
AT4G17610, PP2CA, AT3G46270, AT4G15242, MIR846, GATL7, AT1G43667, MBD9, MIR167a, ANN6, EMB3127, AT2G30810, AT1G59920, AT2G37840, AT5G59770, AT3G59240, AT2G45290, AT5G35735, FIP37, MTM1, AT3G45275, ARL1, AT1G66900, AT1G51035, CIPK25,
AT5G54165, AT1G23340, AT5G58510, IQD29, AT2G24550, AT5G53490, AT5G56020, AT5G26890, RCF3, AT3G45252, AT3G16840, SOL1, AT1G76460, AT4G34975, AT3G29760, FBA8, AT2G46550, MAG2, AT2G44304, FBS4, PCFS4, AT5G13917, AT2G26692, RPA70D, AT5G28960,
NHD1, AT4G30450, AT1G80520, AT4G26375, AT2G21188, AT2G22530, AT3G01230, AT5G45840, ASP1, ATG8G, QRT3, IAA16, MAPKKK19, BFN1, ARI11, CSLC6, ERD14, AT1G75400, AT5G43150, AT1G30920, AT4G01280, AT3G10300, BBX29, AT1G31790, AT1G44191,
AT2G04800, AT4G23205, RABA5b, PRF5, AT4G02690, AT1G10000, AT4G12190, AT2G38905, AT4G37950, FRO2, AT2G14290, AT1G64840, AT4G00070, AT1G20550, AT3G24070, AGL61, AT3G09510, AT4G19010, AT5G41614, AT5G26830, AT3G27420, NPG1, RPL21C, ENODL1, AT2G39240,
CIPK23, AT3G61610, AGL17, MYB72, ORC3, AT1G71900, AT5G20050, AT5G10420, AT3G05830, AT5G47060, AT2G44600, AT1G10190, AT5G35610, PP2-A15, PHT4;6, AT4G33800, AT4G01180, AT2G04540, PAO4, AT3G07950, AT5G51610, INT2, AT3G01740, AT4G12090, AT5G67220,
RWA1, AT2G20050, MAM1, AT5G16160, AT1G36960, AT3G45850, AT2G23672, AT1G52315, AT5G11412, GILT, AT3G15480, AT4G30090, AT4G35985, WIN1, AT4G31470, CBL1, AT5G19090, PHV, AT4G22110, AT1G75970, AT4G32750, AT4G21926, ckl12, PI4K GAMMA 7, AT1G10652,
AT1G72420, AT1G15772, ASN3, PSY, AT1G21660, AUG3, CAT2, ROPGEF7, AT5G03590, SAL2, AT5G37130, TIFY8, NPC1, AT1G06440, HAT1, ABI4, AXS1, AT2G01021, ERD2B, QKY, TRFL4, AT5G15265, AT1G30670, ORP3C, AT4G38050,
AT2G34320, JAZ1, MC7, AT5G27430, GOS12, AT3G23750, AT2G36410, AT5G38840, AT5G49250, DML1, AT5G24050, AIRP1, AT2G41920, AT4G02550, AT1G05925, CYP71B29, AT4G08267, AtS40-3, NCED2, AT3G07810, AT5G39580, UGT72E2, PA200, CSDP1, AT5G64816,
CPR1, AT2G16250, AT3G09830, LACS2, VIIIA, EXPA9, TRN2, AT1G15490, MLP329, AT3G15670, AT2G30960, AT5G16300, AFB2, AT1G54980, AT2G26200, AT2G22940, MUB6, AT1G05930, RTFL4, VHA-A2, TTG2, AT5G41970, AT2G02910, TRB1, AT2G43850,
AT5G59410, HB-7, AT3G51390, AT3G43980, PARP1, AT4G08263, AT2G22802, PDIL1-3, BPM2, AT5G37920, AT1G34220, AT2G28490, KCS20, AT1G32090, ERF2, GBSS1, MYB105, SDH2-2, UBQ8, AT4G27480, AT4G30470, RAB8C, AT3G05610, AT4G18975, AT4G32480,
AT1G72010, SHH1, AT5G07030, RHS14, AT2G19220, GolS4, AT1G18780, NRT1.6, AT2G20280, LSD1, HA11, AT1G79100, AT4G36550, INT1, AT4G15460, CEL5, AT1G19396, AT3G49300, AT1G12500, AT5G03510, AT3G46310, AT2G05260, AT1G76010, PROPEP4, WRKY40,
AT4G22720, PDLP2, SECE1, OCT4, AT5G07360, AT5G44940, EXL4, AT2G35280, LPPepsilon1, PnsL1, QUL1, AT3G18950, LCR67, AT5G46550, AT5G58530, AT5G59530, AT5G59732, NEK2, TTL3, NET1A, AT1G50020, FT, AT5G41450, AT2G04235, MEE59,
DPB2, AT5G15740, TPS5, IAA15, AT3G22810, SFC, AT3G13670, LHCB4.1, AT1G43580, MED32, AT4G30350, AT1G73770, AT3G11405, APG7, AT5G35170, KRP6, AMY3, SBP3, AT5G38300, AT4G03200, TPR12, AT2G23020, MES10, AT2G22805, AT5G41750,
WAG2, ABCG25, AT1G63300, SK12, DVL21, EDA39, AT1G19000, AT5G38960, E1 ALPHA, VRN1, AT3G27350, AT1G21864, RKD3, CYP71A20, WRKY21, AT4G02170, AT1G27700, AT2G01480, AT3G21100, HYL1, AT3G04854, AT2G05580, AT4G04760, AT2G37610, AT3G56540,
HAI3, PGGT-I, AT3G62260, AT3G54760, CPFTSY, POLA3, AT5G03500, EC1.3, AT1G52695, AT3G17250, AT4G22160, AT1G02710, AT1G11360, AT5G65609, CID7, CKX3, WRKY46, AT3G29970, AGD1, TFIIIA, AT3G27900, CR88, PSAK, FTRA2, UBC4,
LCV1, APE2, ARAB-1, UGD1, DA1, GAE3, ATB BETA, EPC1, MPPalpha, AT5G04170, AT3G27870, SLAH1, TBL15, AT2G43250, CYCP3;2, MIR847, AT5G54620, GSH2, AT5G18600, AT5G45428, AT2G26860, AT5G60964, PP2-B5, NAC001, SUT2,
VSR1, AT1G75090, CBL9, AT3G16680, AT2G17442, GolS2, AT1G78310, AT3G44080, TDR1, AT5G47510, AT1G47380, SARK, mtLPD1, AT5G65820, AT1G76670, dNK, AT4G13580, ASHH3, AT3G12850, AT5G53620, ZIP3, AT5G47490, JKD, FLA7, RKD2,
AT1G26240, AT4G23860, GA20OX3, AT2G26920, TRM19, HTA12, AT5G66370, AT5G56260, CRC, AT5G15510, AT2G19300, UBP4, TPX2, AT4G31875, BGLU21, AT2G30310, AT4G18335, AT5G44286, AT3G04920, AT5G45210, AT3G13560, AT1G77880, mtACP3, AT4G02750, AT5G53144,
AT5G12350, LSH5, POLD4, CYP86A2, AT1G76065, AT1G74470, RALFL14, AT4G01890, AT4G10790, LUL1, AT1G54460, DFL1, AT1G15670, SGP2, AT1G43040, AT5G36080, AT1G29620, AT5G23930, AT5G42895, AT1G61930, AT3G49810, AT5G25550, AT5G42504, NRPE3B, AT1G28180,
CID6, BGLU28, AT2G25482, OBP2, VPS45, AT1G14470, GRF3, AT1G77992, ZYP1b, AT3G13340, AT4G13060, ALS3, ABCG2, AT1G11200, AT2G14835, TAS3b, CYP76C3, AT2G45820, AT5G35460, AT2G20400, AT4G15730, AT4G19970, LSU1, AT2G01800, AT3G26700,
AT5G10990, SCO3, TSM1, AT4G19920, AT5G48560, AT2G28450, AT1G47670, AT5G13825, AT4G04985, M10, AT2G28920, AT4G36970, RRP41L, AT1G29090, ARLA1C, AT5G07400, AT5G53420, AT5G01800, AT5G37590, AT5G13310, AT5G27930, AT3G16710, AT1G09500, PPa5, AT3G04250,
AT5G15180, ETC1, HSP101, SRF8, AT3G13435, PnsB3, CYCD1;1, AT1G60460, AT5G28465, HTA7, AT4G15270, AT2G47670, AT2G15580, EBS, PDIL1-4, CLA1, AT5G52760, ATAF2, NRP2, LCR26, AT4G13450, TRM10, CCR3, AT5G24010, AUF2,
AT5G01710, AT2G01023, AT1G26796, NDPK3, AT2G28810, LARP1a, AT1G31940, MAP70-5, AT3G22270, G18F, AT1G28100, AT2G17850, AT4G24330, AT5G51130, AT4G22214, Fes1C, AT3G56408, AT4G35870, AT4G16745, CYP81F4, AT3G01940, AT5G41720, MAPKKK16, PAB3, AT1G53400,
AT3G17150, AT4G36790, AT3G23180, AT1G68250, AT1G24310, CYP71B20, FTM1, PBP1, FMO, UTR1, AT3G01890, MAN7, GYRB3, AT1G61310, MIR156d, AT5G59990, bZIP4, LAC5, AT1G03730, AT5G05250, AT4G16195, AT5G27220, NPY2, XK-2, AT3G60770,
AT4G10820, AT1G05990, AT1G22065, CDG1, WRKY69, AT2G28370, AT3G47480, AT2G44340, AT3G03680, AT4G37080, AT1G73740, ftsh7, PLL1, AT1G63520, UMAMIT34, AT1G12730, HIPP25, SGR5, PPOX, AT5G65650, PAO5, AT2G37650, AT3G22180, AT4G17765, AT1G19320,
IDL5, AT5G52150, DND1, AT3G20300, AT1G66220, AT5G10290, AT3G51150, AT5G51730, AT5G45790, AT1G55840, AT2G31940, AT1G30790, AT5G26740, SWEET6, AT5G44150, AT2G35200, BGAL12, AT1G56630, AT1G61760, AT2G10931, AT1G73380, AT3G62336, AT2G40390, AT1G79170, AT2G10440,
PP2A, AT5G47980, AT4G12617, NF-YB8, AT5G25970, AT5G56390, AT1G05370, AT3G48210, AT1G78410, KRP2, AGL6, AT4G31020, NAC080, ROPGEF11, AT5G39960, AT3G10720, AT4G32370, AT1G24130, MGDC, EDE1, AT4G19645, AT1G10660, FdC1, MIR405d, ATMDAR2,
SKS2, AT1G78420, ALDH2B7, DL1B, STY46, AT4G36032, BGLU45, bHLH38, AT2G13623, AT5G52020, AT5G59050, AT5G17847, CYCB2;1, SOB3, MYBR1, AT5G12070, PDH-E1 BETA, CP1, AT3G25790, AT1G24480, AT4G36770, AT4G21215, TPPB, AT4G30540, AT5G43260,
ABCB23, AT5G23110, RALFL20, UMAMIT22, AT1G19540, ANNAT7, AXR3, OFP11, CYP76C7, AT4G38200, ROPGEF5, IIL1, EOL1, AT5G23400, AT1G64300, AT5G25950, AT1G02320, AT2G36792, SMG7, AGL99, GRF2, AT5G02070, AT5G61670, AT5G44375, AT1G54770,
IDL1, AT1G49290, PIRL6, AT4G30400, RBL4, AT1G22060, RHA2A, AT3G16160, AT5G06685, PYD1, AT1G10650, PLT1, AT2G43445, AT3G61560, AT4G36820, AT5G04460, MEE27, AT1G64830, UMAMIT19, AT5G53610, AT2G22520, AT5G54360, AT5G55750, AT5G25030, AT3G27200,
LBD41, AtIPCS2, UND, AGO3, MYB64, AT1G13607, AT3G06142, YSL4, AT5G54370, MYB68, TRM21, AT1G32720, AT1G05970, AT5G64480, AGL26, AT4G23432, AT5G62110, AT2G14810, AT3G51400, AT1G20240, AT5G05350, ERD2, ARFC1, GASA5, AT1G02300,
AT3G17400, VIT1, ARO4, AT5G44860, AT1G69252, MEF29, AT5G17080, MIR395c, AT2G32150, AT4G00300, AT3G43590, AT3G19440, Plsp2A, AT3G22968, AT3G45690, AT5G44390, AT2G24880, AT4G14980, AT2G05410, AT1G09575, AT3G06660, AT2G45610, SPH1, SULTR1;1, EMB2765,
LBD32, AT4G13600, AT4G37420, RKL1, TBL3, AT1G66460, AT5G27510, TRM34, AT5G22090, AT5G67390, iqd2, SCP2, AT4G11900, SCAMP3, PAD3, AT3G04150, GT2, AT1G45231, AT4G25410, UCP3, AT3G41762, AT3G62097, MIR869, FBL17, AT4G31408,
AT5G23535, CRS1, AT5G35560, FKGP, AT5G63640, AT5G04440, AT1G27200, AT3G24513, AT1G19190, ANAC026, AT5G55580, CYSC1, AT1G21070, AT3G30430, AT5G37740, AT5G42232, GAUT15, AT1G34440, RIC10, GGPS2, AT2G17740, AT1G73760, GH3.17, AT3G10815, SERAT2;1,
CSLA14, emb1441, AT5G57610, TBL43, AT5G61190, AT1G13130, AL7, RGP2, BPM4, ATPI4K ALPHA, SOS5, AT5G13560, AT1G01180, AT1G58390, FAR7, MYB89, AT3G11930, NIP3;1, AT5G56850, AT3G15260, BME3, SIGE, IAA10, NGA1, AT1G75590,
MDO1, MIR399a, AT1G36060, AT2G04810, AT4G00750, AT3G27825, AT3G24460, BTR1L, AT3G20150, AT5G38500, CYP71A25, SWEET8, AT2G26240, AT5G11000, JAZ8, VTC2, LTP4, AT3G28650, CLPB2, AT1G17630, AT5G39200, AT3G12460, AT5G57625, AT3G21690, AT5G28470,
AT3G04560, AT5G16680, MYB70, AT4G14103, AT1G36390, SMAP1, AT3G57420, AP19, RLP51, SRT1, WRKY12, LP1, AT3G51750, AT5G55350, AT1G56145, AT3G06330, AT1G67510, NAP12, PAP26, AT3G21620, AT2G24130, UMAMIT21, CAM1, AT1G08180, AT1G48195,
HB24, AT1G68670, RSH2, SMT1, AT1G51538, NIG, MIR835, IBR5, CYP707A3, AT3G13228, AT5G36130, TSF, AT5G61290, AT1G55460, AT4G14290, AT4G08790, AT4G38052, AT3G51200, TRM11, AT1G26620, SYP23, SCPL11, AT5G55780, LCR29, AT3G20030,
AT3G21940, LCR69, AT1G29785, AT5G07152, AT3G55230, MIR842, TLP10, VTC5, MPK19, EC1.4, AT5G16120, PTR5, AT1G53010, AT4G18340, AT5G02540, DLAH, ZCF61, AT2G16385, AT1G68080, AT4G32950, GH9C2, FH6, AT5G46190, RIK, AT3G08947,
AT3G20850, HCF153, AT1G75717, AT5G11220, AT1G73110, MYB6, AT4G28010, AT2G17150, SAP7, AT1G44180, ROPGEF4, AT4G31805, CHIL, AIB, AT5G06980, AT2G38480, AT3G50050, BBX27, AT5G39370, AT3G18460, AT2G01020, DRP4C, CML38, AT1G10657, AT5G55860,
IQD13, AT1G52670, MLO1, AT4G30170, AT1G35250, AT3G48860, FH4, PAP29, AT4G17612, PP2-A13, UGT72E3, AT3G05980, RPT2b, AT1G79870, GONST4, AT3G15605, AT5G17850, AT5G48460, AT3G24850, AT4G26340, AGP4, ATATH8, AT1G01990, RBE, AT4G02660,
AGT2, AT2G40530, AFB3, AT1G79030, PLL3, AT5G39430, AT2G40110, AT1G80320, WRKY41, AT3G19370, THE1, AT1G67000, XTH14, AT4G15160, SYP132, RPL18, TBL2, TBL24, AT2G30820, CPK25, PAP9, NAM, AT1G23880, AT5G49215, NHX3,
AT5G48140, AT2G30380, AT5G01790, VLN4, SCRL12, AT5G45560, PGN, SULTR4;2, AT5G14290, HDG8, AT3G02290, AT3G53402, AT1G64355, AT1G64290, TUA3, AT5G15570, AAP8, AT1G79090, AT2G17650, PAR2, AT1G67530, HTA13, AT5G12043, AT1G21950, AT1G76510,
AT1G49730, AT3G01450, ATMS1, IPK2a, AT5G59230, AT2G34315, AT2G37035, DPMS2, AT3G44870, AT1G53190, RH20, NUDT8, AT4G27840, AT1G73325, AT5G04347, AT2G04305, AT1G30845, IAA9, AT5G51380, AT1G75420, UPB1, AT2G10921, AT3G02610, SPR1, AT4G10190,
AT2G18370, NF-YA3, PUB17, AT3G52605, AT2G35070, AT5G24880, DOF4.3, AT2G47350, AT5G05050, CYCA3;4, AT1G80970, AT1G70050, AT3G13010, PROPEP3, SAMC2, AT2G28220, AT5G57830, bZIP23, AT1G79300, AT1G26799, AT3G42628, AT5G16070, HTB11, AT3G23910, UBA2A,
HEMG2, AT1G27120, AT2G27360, SULTR4;1, AT1G57620, CSLC04, AT3G24210, mtHsc70-1, AT2G21300, SCL14, AT4G19500, CLPS3, LCR13, PYD4, PIP2B, AT1G27710, AT4G26940, PHT3;2, AT5G26960, AT2G24870, AT5G40595, CKX2, TOC75-IV, AT2G44210, AT3G04850,
RD21B, sks13, AT5G48660, AT5G26840, HAM2, XGD1, AT1G60400, LAX3, AT1G34160, ACT9, KOM, AT2G34890, GAUT6, AT5G45360, AT5G55100, AT1G77330, AT1G66890, AT5G28220, TMK1, EMB976, LCR8, NEK6, AT2G45720, RWA2, AT2G15610,
RKD4, WEE1, AT5G61390, AAE13, GI, AT2G16530, PXN, AT5G44770, EFS, AT5G06490, AT1G56418, AT1G18290, Kin3, AT1G14048, AT3G45710, AT2G14760, MOT1, AT2G14710, VHA-A1, AT2G18940, AT4G21366, AT1G22190, AT3G59370, MKP1, AT1G48230,
TGA7, AT1G06148, ELP, ABCG10, RALFL10, AT5G24610, AT4G18670, HMA5, AT2G02170, AT1G60580, TPS8, MIR169g, MAKR4, AT1G64530, AT3G52260, nPAP, AT5G40645, AT1G50290, CLE40, AT2G19410, ZFP6, AT1G51250, CSY5, ASP5, LACS4,
AT5G57670, AT5G55430, AT4G18930, AT4G39345, AT1G27020, AT1G10747, AT4G29590, RLP15, AT3G49200, DOF4.7, AT5G65340, AT3G02510, AT3G24790, AT1G73860, AT2G42425, emb1273, AT1G66250, AT3G49050, AT3G29010, AT5G26670, SNL4, AT4G39040, AT1G73560, CYP718, AT1G52565,
AT3G58560, AT4G34588, AT3G04903, LHCB3, RABA2b, AMT1;3, RLP44, AT2G03320, ERD7, AT3G43120, MIR172b, AT3G46020, AT2G33390, AT4G17790, AT3G49520, AT1G19710, AT1G18390, AT1G28030, AT5G13340, PDIL1-5, GSTU3, EGL3, AT3G05685, LCR20, IRE1A,
AT2G18220, AGL53, AT1G49850, AT1G61260, AT5G07710, RABG3d, XTH33, AT1G62970, CLE17, PIP5K4, AT3G53950, MBD6, AT1G34070, AT4G17720, AT3G10290, AT4G15040, AT4G22230, AT3G13594, RRTF1, AT4G22730, YSL7, AT3G18360, CESA10, LUP5, DCP2,
AT1G64385, M17, MYB99, ISU1, PRK4, AT5G42223, AT1G27070, VGDH2, AT5G50230, AT5G54145, AT5G14790, AT3G43890, AT1G12530, UPL4, DRP3A, AT5G12900, bZIP75, AT5G22050, AT5G23212, AT5G60250, AT1G64470, AT1G31400, AT5G38378, AT1G43910, AT3G03852,
UCP5, AT1G24300, SNRK2.5, AT1G48100, AT3G59480, CSLD4, ASF1B, AT3G13690, AT3G56230, AT5G35605, MDHAR, PS1, AT1G49740, AT1G18871, AT3G25750, AT5G35732, AT3G11290, AGK2, AT2G09388, VPS46.1, AT1G76820, PNM1, AGL97, AT1G51990, AT3G56610,
AT1G64370, MYB69, AT1G13195, CYP76C1, AT5G05120, AT3G62220, DEG14, AT3G44120, RALFL13, AT1G32700, OTP82, bHLH39, NHX5, AT1G20250, AT4G25160, AT2G43340, MYB3, AT1G59833, AGL91, AT1G21200, AT5G11090, MYB33, AT2G19050, AT4G39700, RPS15AD,
GATL5, AT1G14550, AT4G09810, EC1.1, MYB74, AT2G38510, RABA5E, AT5G38790, AT3G48120, RBP45A, ACA.l, GCR1, AT2G20390, AT5G46560, FMO GS-OX4, ABCI15, BAC2, AT3G57200, IMPA-5, KUP9, AT1G22767, RING1A, ALDH10A9, AT5G16740, AT1G68490,
AT5G50830, AT3G17155, AT1G29120, AT5G41770, AT4G36750, AT5G39220, CIPK8, LNG1, AT5G26700, AT3G27831, AT5G16340, SVL2, AT3G42970, ATCRT1, AT2G25190, AT2G27700, RBOHA, AT5G45780, AT2G32340, AT1G76940, AT4G02485, ATR2, AT4G29250, EDA35, AT5G17830,
AT5G47620, RHD1, AT2G39975, AT2G43240, AT3G04732, AT5G43190, ATCSLB05, NANA, AT2G47530, AT1G02960, WPP2, AT3G19895, AT2G23520, CXIP4, UGT71C5, AT5G42770, GTE7, AT2G20080, AT1G11925, AT4G00290, AT4G10280, ABA4, AT1G01310, AT4G30990, AT5G24430,
SS1, AT3G18230, AT4G23030, AT2G10260, AT2G18360, MYB21, NTF2B, AT4G03940, AT4G22870, AT4G18570, AT1G61960, AT1G77700, IAA11, AT1G14225, PMT5, EER5, AT3G05990, AT4G14350, AT1G20967, AT1G13610, AT3G26950, MYB86, AT5G58900, PRA7, AT5G53140,
HCF101, AT1G51030, MIR406, AT5G18510, AT5G25430, AT4G39955, SBP1, AT2G46050, AT2G32550, AT3G07010, AT3G26800, AT1G49960, AT5G18130, GBF6, AT1G51090, AT3G50780, BETA-VPE, ANL2, AT4G30060, AT5G52270, AT4G35987, AT1G23150, AT5G41765, SUS6, RSR4,
AT5G41401, AT1G67060, FHY3, AT5G63270, AT3G46280, GATA19, CAT6, WES1, AT3G27050, AT2G10930, CID11, CRK, AT5G03620, PKP-ALPHA, LBD10, AT1G75280, AT1G75800, AGL92, MIR172e, bZIP6, AT5G67460, AT2G37530, ABCB12, BCAT3, AT5G19590,
AT3G46720, RCI2B, AT1G47271, AT3G11130, AT4G18070, MTO3, GB2, AT4G11100, AT4G13710, TIP1;3, IDL3, AT5G20840, AT2G23910, LSU3, VIP5, AT4G33640, CSLB02, AT1G21990, AT3G62050, AT2G33490, CLE6, NRT2.4, AT1G79160, AT5G39365, NFU3,
DAD2, VIM3, AT1G62886, AT1G61100, AT4G03728, TBL25, AT3G06620, ORP1D, AT3G29152, DML3, VPS11, AT1G10740, AT4G36850, CuAO1, RIE1, AT5G41490, AT3G17550, PCK2, CRK25, AT4G22050, AT5G43403, AT5G12323, AT3G05220, AT5G15500, AT3G04840,
bZIP7, AT1G35290, PDLP7, AT5G18090, GALS3, RTFL12, PERK4, AT4G02120, MIR167c, AT5G22550, AT1G53265, AT5G55507, SCPL12, AT2G02960, ZF3, AT5G05640, AT3G23175, ROPGEF12, LUL4, AT3G52700, INT4, AREB3, AT4G16765, WRI1, LCR,
AT2G25310, AT1G76720, AT3G26380, STN7, AT1G09710, MEB2, AT4G27930, CPK6, ATSERAT3;1, MYB73, AT5G60945, AT3G24068, AT1G21440, 4CL5, XCT, AT2G18210, TADA, NAC2, AT3G50020, AT1G70640, BSU1, DER1, CPK30, GRH1, ZW2,
SKdZeta, AT5G54150, ESL1, AT5G51250, AT3G43410, AT1G18850, NUA, AT4G19180, AT2G30505, AT4G31340, AT1G73470, LHT7, AT3G48180, AT1G18470, CYP710A1, AT4G32760, AT5G64730, AT1G74320, AT3G63090, AT1G52360, AT1G66430, RSH3, AT4G32285, WRKY10, RHB1A,
AT3G52990, AT4G32390, AT1G78060, PUX4, FMO GS-OX2, AT3G05950, MIR168a, AT5G04020, BRS1, AT2G33255, AT1G07615, PUM4, AT1G29880, AT2G32240, AT3G45630, EDA16, AT4G36945, AT1G28007, AT3G02890, AT2G43320, VIM4, AT1G53541, AT2G25185, AT4G29750, AT3G50620,
AT1G63105, ATG8F, AT3G17830, AT5G04160, ASHH1, AT5G54630, AT1G52330, BRU6, AT1G01500, SWP, GAE5, ASD2, AT5G60142, AT1G17620, AT4G27654, AT4G28780, AT4G39530, AT1G29290, BIP3, SPL, UBP12, AT1G35610, MYB40, AT3G04900, ARF1,
SK 11, AT2G03810, AT3G61960, AHL19, EML1, AT5G18260, ALMT9, GBF2, AT4G01960, AT1G33780, SCN1, AT3G13227, AT3G59200, AT4G13230, AT5G62370, XID, AT5G02480, GLR2, AT1G52550, CYC3B, AT2G16505, AT4G39900, AT1G73570, AT4G33620, AT5G53100,
AT3G42140, CKS, AT3G60780, maMYB, AT5G39581, AT1G14230, AT3G56310, AT3G49960, RALFL21, NF-YC6, AT5G11310, AT5G22020, AT1G43610, AT3G30840, ABCC11, PGSIP7, ADH1, CYCA1;1, AT4G32610, AT2G34355, AT3G42630, AT1G54775, MTHFR2, FUT8, AT1G72590,
CYP714A1, AT2G01818, UMAMIT24, RIN4, AT1G56553, PEL3, AT1G52350

Regulon: HB34 binding targets
Family: ZFHD
Product: homeobox protein 34
GEO sample: GSM1925745
